Disease: spermatogenic failure 77
Species: Homo sapiens
Database: GenCC gene-disease validity submissions
Identifier: MONDO:0031083

Genes (1):
- FKBP6 (FKBP prolyl isomerase family member 6 (inactive)): moderate (autosomal recessive, Ambry Genetics); strong (autosomal recessive, PanelApp Australia) PMID:36150389
